Organism: Homo sapiens
Source: Harmonizome dataset Pathway Commons Protein-Protein Interactions
Set type: interacting protein
Association: protein-protein associations from low-throughput or high-throughput protein-protein interaction data
Measurement: association by data aggregation

Genes (38):
- AFTPH (aftiphilin)
- AP1S2 (adaptor related protein complex 1 subunit sigma 2)
- ARF1 (ARF GTPase 1)
- ARF3 (ARF GTPase 3)
- ARF6 (ARF GTPase 6)
- BACE1 (beta-secretase 1)
- CDKN2A (cyclin dependent kinase inhibitor 2A)
- CLINT1 (clathrin interactor 1)
- CLTA (clathrin light chain A)
- CLTB (clathrin light chain B)
- CLTC (clathrin heavy chain)
- COPA (coat protein complex I subunit alpha)
- CRK (CRK proto-oncogene, adaptor protein)
- CSNK2A1 (casein kinase 2 alpha 1)
- GGA1 (golgi associated, gamma adaptin ear containing, ARF binding protein 1)
- GGA2 (golgi associated, gamma adaptin ear containing, ARF binding protein 2)
- HGS (hepatocyte growth factor-regulated tyrosine kinase substrate)
- IGF2R (insulin like growth factor 2 receptor)
- LAPTM5 (lysosomal protein transmembrane 5)
- M6PR (mannose-6-phosphate receptor, cation dependent)
- MET (MET proto-oncogene, receptor tyrosine kinase)
- MON2 (MON2 regulator of endosome-to-Golgi trafficking)
- NEDD4 (NEDD4 E3 ubiquitin protein ligase)
- PACS1 (phosphofurin acidic cluster sorting protein 1)
- RAB5A (RAB5A, member RAS oncogene family)
- RABEP1 (rabaptin, RAB GTPase binding effector protein 1)
- RNF11 (ring finger protein 11)
- RPS27A (ribosomal protein S27a)
- SORT1 (sortilin 1)
- STAB1 (stabilin 1)
- SYNRG (synergin gamma)
- TGOLN2 (trans-golgi network protein 2)
- TOLLIP (toll interacting protein)
- TSG101 (tumor susceptibility 101)
- UBB (ubiquitin B)
- UBC (ubiquitin C)
- VPS11 (VPS11 core subunit of CORVET and HOPS complexes)
- VPS18 (VPS18 core subunit of CORVET and HOPS complexes)

Set: GGA3
golgi-associated, gamma adaptin ear containing, ARF binding protein 3. This gene encodes a member of the Golgi-localized, gamma adaptin ear-containing, ARF-binding (GGA) family. This family includes ubiquitous coat proteins that regulate the trafficking of proteins between the trans-Golgi network and the lysosome. These proteins share an amino-terminal VHS domain which mediates sorting of the mannose 6-phosphate receptors at the trans-Golgi network. They also contain a carboxy-terminal region with homology to the ear domain of gamma-adaptins. Multiple alternatively spliced transcript variants have been identified in this gene. [provided by RefSeq, Feb 2010] (NCBI Entrez Gene Database, 23163)
Link: http://www.ncbi.nlm.nih.gov/gene/23163
